# protein depalmitoylation

Organism: Mus musculus
Source: Gene Ontology annotations
Aspect: biological process
Evidence codes: IDA direct assay; IMP mutant phenotype; ISO sequence orthology; ISS sequence or structural similarity

The removal of palymitoyl groups from a lipoprotein.

Genes annotated directly (7):
- Abhd10 (abhydrolase domain containing 10): involved in, IDA PMID:31740833; ISO
- Abhd17a (abhydrolase domain containing 17A): involved in, ISO
- Abhd17b (abhydrolase domain containing 17B): involved in, IMP (has input UniProtKB:Q63560) PMID:28521134; ISO
- Abhd17c (abhydrolase domain containing 17C): involved in, ISO
- Lypla1 (lysophospholipase 1): acts upstream of or within, IMP PMID:22399288 | involved in, ISO
- Lyplal1 (lysophospholipase-like 1): acts upstream of or within, IMP PMID:22399288
- Ppt1 (palmitoyl-protein thioesterase 1): acts upstream of or within, IMP PMID:11717424; IMP PMID:16242638 | involved in, ISS; ISO

Identifier: GO:0002084
Parent terms: is a protein deacylation; is a lipoprotein catabolic process; is a macromolecule depalmitoylation
